Stem cell, Intestinal crypt, Intestinal tumour
Mus musculus, CellMarker 2.0

Cell Ontology: CL:0000034
Papers: Paracrine orchestration of intestinal tumorigenesis by a mesenchymal niche. Nature 2020 (PMID 32322056)
Tissue: Intestinal crypt
Condition: Intestinal tumour

Marker genes (1):
- Olfm4 (olfactomedin 4): experiment (PMID 32322056)
